Disease: Cone-Rod Dystrophy 2
Species: Homo sapiens
Database: DisGeNET, curated associations
UMLS: C3489532
Class: Disease or Syndrome

Associated genes (29):
- CRX (cone-rod homeobox): score 0.80; CTD, GENOMICS_ENGLAND, ORPHANET, UNIPROT; 6 papers
- PROM1 (prominin 1): score 0.48; ORPHANET; 1 papers
- ABCA4 (ATP binding cassette subfamily A member 4): score 0.40; ORPHANET; 3 papers
- GUCY2D (guanylate cyclase 2D, retinal): score 0.40; ORPHANET; 2 papers
- RPGR (retinitis pigmentosa GTPase regulator): score 0.39; ORPHANET; 2 papers
- GUCA1A (guanylate cyclase activator 1A): score 0.37; ORPHANET; 2 papers
- RPGRIP1 (RPGR interacting protein 1): score 0.35; ORPHANET; 2 papers
- CDHR1 (cadherin related family member 1): score 0.35; ORPHANET; 1 papers
- CFAP418 (cilia and flagella associated protein 418): score 0.35; ORPHANET; 1 papers
- PRPH2 (peripherin 2): score 0.34; ORPHANET; 2 papers
- RAB28 (RAB28, member RAS oncogene family): score 0.34; ORPHANET; 1 papers
- RIMS1 (regulating synaptic membrane exocytosis 1): score 0.34; ORPHANET; 1 papers
- ADAM9 (ADAM metallopeptidase domain 9): score 0.33; ORPHANET; 1 papers
- AIPL1 (AIP like 1 HSP90 co-chaperone): score 0.33; ORPHANET; 1 papers
- NMNAT1 (nicotinamide nucleotide adenylyltransferase 1): score 0.33; ORPHANET; 1 papers
- POC1B (POC1 centriolar protein B): score 0.33; ORPHANET; 1 papers
- CNGA3 (cyclic nucleotide gated channel subunit alpha 3): score 0.32; ORPHANET; 1 papers
- PITPNM3 (PITPNM family member 3): score 0.32; ORPHANET; 1 papers
- CFAP410 (cilia and flagella associated protein 410): score 0.31; ORPHANET; 1 papers
- CACNA1F (calcium voltage-gated channel subunit alpha1 F): score 0.31; ORPHANET; 2 papers
- UNC119 (unc-119 lipid binding chaperone): score 0.31; ORPHANET; 2 papers
- SEMA4A (semaphorin 4A): score 0.31; ORPHANET; 1 papers
- OPN1MW (opsin 1, medium wave sensitive): score 0.30; ORPHANET; 1 papers
- OPN1LW (opsin 1, long wave sensitive): score 0.30; ORPHANET; 1 papers
- ATF6 (activating transcription factor 6): score 0.30; ORPHANET; 1 papers
- TTLL5 (tubulin tyrosine ligase like 5): score 0.30; ORPHANET; 1 papers
- RAX2 (retina and anterior neural fold homeobox 2): score 0.30; ORPHANET; 2 papers
- CACNA2D4 (calcium voltage-gated channel auxiliary subunit alpha2delta 4): score 0.30; ORPHANET; 1 papers
- DRAM2 (DNA damage regulated autophagy modulator 2): score 0.30; ORPHANET; 1 papers
